mammary gland fat development
Rattus norvegicus, Gene Ontology annotations

The progression of the mammary gland fat over time, from its formation to the mature structure. The mammary fat is an adipose structure in the gland that is invaded by the mammary ducts.

Identifier: GO:0060611
Parent terms: is a adipose tissue development; part of mammary gland development
Aspect: biological process
Evidence codes: ISO sequence orthology

Genes annotated directly (1):
- Csf1 (colony stimulating factor 1): acts upstream of or within, ISO
